Organism: Rattus norvegicus
Source: Gene Ontology annotations
Aspect: biological process
Evidence codes: EXP inferred from experiment; IDA direct assay; IEA electronic annotation; IEP expression pattern; IMP mutant phenotype; ISO sequence orthology

Genes annotated directly (7):
- Tln2 (talin 2): involved in, ISO
- Cap2: involved in, ISO
- Pclo (piccolo (presynaptic cytomatrix protein)): involved in, ISO
- Pfn2 (profilin 2): involved in, IEA; ISO
- Pls3 (plastin 3): involved in, IEA
- Arhgef7 (Rho guanine nucleotide exchange factor 7): involved in, IDA (occurs in hippocampal formation) PMID:22114281; IMP (occurs in hippocampal formation) PMID:22114281
- Daam1 (dishevelled associated activator of morphogenesis 1): involved in, EXP (occurs in hippocampal formation) PMID:25897839; IDA (occurs in hippocampal formation) PMID:25897839; IEP (occurs in hippocampal formation) PMID:25897839; IMP (occurs in hippocampal formation) PMID:25897839

GO term: presynaptic actin cytoskeleton organization
A process that is carried out at the cellular level which results in the assembly, arrangement of constituent parts, or disassembly of cytoskeletal structures comprising actin filaments and their associated proteins in the presynaptic actin cytoskeleton.
Identifier: GO:0099140
Parent terms: is a actin cytoskeleton organization; is a presynaptic cytoskeleton organization
